Organism: Danio rerio
Source: FishEnrichr library Phenotype GeneRIF Predicted zscore
Set type: genes predicted for the term from their co-expression with genes already linked to it

Genes (84):
aqp8a.1, jam3b, gas6, ehd1b, lfng, cav1, il6st, mdka, adgra2, calcrla, mkxa, fgfr2, slit3, osr1, fbn3, tgfb3, itgb1a, col18a1a, mmp14b, rhoua, bmp10, ptch2, wls, ednraa, igf2b,
mmp2, tie1, vclb, klf2b, twist1a, heg1, ltbp3, shha, myo18ab, fzd2, msna, agr2, cdon, sparc, ptges, sdc2, col1a1b, trpv4, ephb4b, mcamb, kdr, ackr3b, tmem88a, yap1, krt8,
tgfb2, cnn2, notch2, col11a2, svep1, amotl2a, hes1, rock2a, col2a1a, loxl3b, ccdc80, flt1, plod1a, epas1b, creb3l2, kdrl, cdh5, boc, pdgfra, meis1b, myo1cb, foxc1a, myo1ea, flncb, prdm5,
angptl2b, vgll4b, lama5, smad1, urp1, sele, notch1b, hspa12b, dusp6

Gene set: fin vasculature
